Organism: Homo sapiens
Source: Enrichr library Rummagene signatures
Set type: gene sets mined from supplementary tables of open-access papers
Resource: https://rummagene.com/

Labelled down (138):
- ABCC5 (ATP binding cassette subfamily C member 5)
- AKNA (AT-hook transcription factor)
- AMIGO2 (adhesion molecule with Ig like domain 2)
- ANGPTL4 (angiopoietin like 4)
- ANKRD22 (ankyrin repeat domain 22)
- AUTS2 (activator of transcription and developmental regulator AUTS2)
- BAMBI (BMP and activin membrane bound inhibitor)
- BCOR (BCL6 corepressor)
- BLNK (B cell linker)
- BTG1 (BTG anti-proliferation factor 1)
- BTG2 (BTG anti-proliferation factor 2)
- CBX4 (chromobox 4)
- CCNG2 (cyclin G2)
- CCNO (cyclin O)
- CEBPA (CCAAT enhancer binding protein alpha)
- CERK (ceramide kinase)
- CITED2 (Cbp/p300 interacting transactivator with ED-rich tail 2)
- CLDN1 (claudin 1)
- CNOT12 (CCR4-NOT transcription complex subunit 12)
- CORO2A (coronin 2A)
- CSRNP1 (cysteine and serine rich nuclear protein 1)
- DUSP10 (dual specificity phosphatase 10)
- EDARADD (EDAR associated via death domain)
- EFNA1 (ephrin A1)
- EFNA3 (ephrin A3)
- EFNA4 (ephrin A4)
- ELF3 (E74 like ETS transcription factor 3)
- ELF5 (E74 like ETS transcription factor 5)
- ENC1 (ectodermal-neural cortex 1)
- EPAS1 (endothelial PAS domain protein 1)
- EPHA4 (EPH receptor A4)
- EPN3 (epsin 3)
- ERRFI1 (ERBB receptor feedback inhibitor 1)
- ESRRA (estrogen related receptor alpha)
- FBXO32 (F-box protein 32)
- FCHO1 (FCH and mu domain containing endocytic adaptor 1)
- FOXD2 (forkhead box D2)
- FOXO6 (forkhead box O6)
- FZD4 (frizzled class receptor 4)
- GLIS2 (GLIS family zinc finger 2)
- GNAI1 (G protein subunit alpha i1)
- GPR157 (G protein-coupled receptor 157)
- GRB7 (growth factor receptor bound protein 7)
- GRHL3 (grainyhead like transcription factor 3)
- HDAC5 (histone deacetylase 5)
- HES1 (hes family bHLH transcription factor 1)
- HILPDA (hypoxia inducible lipid droplet associated)
- HOXC13 (homeobox C13)
- IER2 (immediate early response 2)
- IL1R1 (interleukin 1 receptor type 1)
- INAVA (innate immunity activator)
- INPP5J (inositol polyphosphate-5-phosphatase J)
- IRF2BPL (interferon regulatory factor 2 binding protein like)
- IRX5 (iroquois homeobox 5)
- ITPRIPL2 (ITPRIP like 2)
- JUNB (JunB proto-oncogene, AP-1 transcription factor subunit)
- JUND (JunD proto-oncogene, AP-1 transcription factor subunit)
- KLF10 (KLF transcription factor 10)
- KLF3 (KLF transcription factor 3)
- KLF4 (KLF transcription factor 4)
- KLHDC7A (kelch domain containing 7A)
- LFNG (LFNG O-fucosylpeptide 3-beta-N-acetylglucosaminyltransferase)
- LIN28A (lin-28 RNA binding posttranscriptional regulator A)
- LIPH (lipase H)
- LITAF (lipopolysaccharide induced TNF factor)
- LMO4 (LIM domain only 4)
- LRIG3 (leucine rich repeats and immunoglobulin like domains 3)
- LYPD3 (LY6/PLAUR domain containing 3)
- MAP3K1 (mitogen-activated protein kinase kinase kinase 1)
- METRNL (meteorin like, glial cell differentiation regulator)
- MIDN (midnolin)
- MISP (mitotic spindle positioning)
- MYADM (myeloid associated differentiation marker)
- NAB2 (NGFI-A binding protein 2)
- NECTIN4 (nectin cell adhesion molecule 4)
- NR2F2 (nuclear receptor subfamily 2 group F member 2)
- NUDT4 (nudix hydrolase 4)
- PALMD (palmdelphin)
- PCDH1 (protocadherin 1)
- PCED1B (PC-esterase domain containing 1B)
- PER2 (period circadian regulator 2)
- PHLDB1 (pleckstrin homology like domain family B member 1)
- PHLDB2 (pleckstrin homology like domain family B member 2)
- PLEKHF1 (pleckstrin homology and FYVE domain containing 1)
- PLEKHF2 (pleckstrin homology and FYVE domain containing 2)
- PLK2 (polo like kinase 2)
- PLPP3 (phospholipid phosphatase 3)
- PPP1R3B (protein phosphatase 1 regulatory subunit 3B)
- PRKCD (protein kinase C delta)
- PRR15 (proline rich 15)
- PRR15L (proline rich 15 like)
- PRSS22 (serine protease 22)
- PRSS8 (serine protease 8)
- PTGER4 (prostaglandin E receptor 4)
- RAB3D (RAB3D, member RAS oncogene family)
- RARG (retinoic acid receptor gamma)
- RBBP8NL (RBBP8 N-terminal like)
- RHOV (ras homolog family member V)
- RND3 (Rho family GTPase 3)
- RNF43 (ring finger protein 43)
- RTN4RL1 (reticulon 4 receptor like 1)
- S1PR5 (sphingosine-1-phosphate receptor 5)
- SASH1 (SAM and SH3 domain containing 1)
- SHISA2 (shisa family member 2)
- SLC40A1 (solute carrier family 40 member 1)
- SLC9A1 (solute carrier family 9 member A1)
- SOWAHC (sosondowah ankyrin repeat domain family member C)
- SOX13 (SRY-box transcription factor 13)
- SOX2 (SRY-box transcription factor 2)
- SOX4 (SRY-box transcription factor 4)
- SOX9 (SRY-box transcription factor 9)
- SP6 (Sp6 transcription factor)
- SREBF1 (sterol regulatory element binding transcription factor 1)
- ST3GAL1 (ST3 beta-galactoside alpha-2,3-sialyltransferase 1)
- TACSTD2 (tumor associated calcium signal transducer 2)
- TCAF2 (TRPM8 channel associated factor 2)
- TCAF2C (TRPM8 channel associated factor 2C)
- TCF7L1 (transcription factor 7 like 1)
- TENT5C (terminal nucleotidyltransferase 5C)
- TFAP2C (transcription factor AP-2 gamma)
- TJP3 (tight junction protein 3)
- TLE1 (TLE family member 1, transcriptional corepressor)
- TLE3 (TLE family member 3, transcriptional corepressor)
- TMEM131L (transmembrane 131 like)
- TMEM139 (transmembrane protein 139)
- TMEM86A (transmembrane protein 86A)
- TMPRSS2 (transmembrane serine protease 2)
- TNS1 (tensin 1)
- TRERF1 (transcriptional regulating factor 1)
- TRIB1 (tribbles pseudokinase 1)
- TRIL (TLR4 interactor with leucine rich repeats)
- TRIP10 (thyroid hormone receptor interactor 10)
- VASN (vasorin)
- VDR (vitamin D receptor)
- ZFP36L2 (ZFP36 like 2 zinc finger CCCH-type)
- ZNF385A (zinc finger protein 385A)
- ZNF608 (zinc finger protein 608)
- ZNF750 (zinc finger protein 750)

Set: PMC8967035-pone.0262378.s009.xlsx-CPI1612 5 nM down-T47D
Study: PMC8967035
